# Limbal stem cell deficiency

Organism: Homo sapiens
Source: Enrichr library DisGeNET
Set type: genes associated with a disease
Resource: https://www.disgenet.org

Genes (10):
NOD1, NLRP3, TP63, CKAP4, NLRP1, KRT7, RPE65, MUC5AC, UVRAG, KRT19
